Organism: Homo sapiens
Source: Enrichr library COVID-19 Related Gene Sets 2021
Set type: gene sets from coronavirus studies: infection signatures, host interactors and screen hits
Resource: https://maayanlab.cloud/covid19/

Genes (462):
TSC22D3, SLC67A1, ZMYM2, HIVEP3, TP53INP2, PAG1, TRAF6, ADD3, LCOR, SOX4, PDGFB, ITM2C, YPEL5, SERPINA1, EFNA2, CEACAM5, ATRX, PHF3, PGK1, TPI1, SBNO1, AOC1, DDR1, QPRT, ARRDC4,
AXL, SCD, MPZL2, KCNN4, HILPDA, PDK1, DOCK6, BCL6, STC2, CREBRF, SLC16A3, EIF4A2, ERBB3, ELF3, TGOLN2, FAM13A, DHRS3, EPCAM, LRP1, CLIC3, SNTB1, SLC35A3, TCTN3, SMPDL3A, SUCLG2,
PFKFB3, WDR45B, FURIN, SPINT2, GAS2L3, SERINC2, EFNA1, P2RX4, CXXC5, RNF128, MXD1, TMEM91, CCNY, TMCC1, SEMA4B, KLHL24, TCN2, BMP2, TFF2, CCNG2, FAM174A, AQP1, GOLGA4, AMN, DNAL1,
LRP4, COL17A1, KDM3A, MOGAT2, POLH, S100A14, SAV1, USP53, HSPA1L, PIAS1, TCF7L2, RBPJ, PLOD2, PPARG, TAOK3, PLEKHA1, CDK19, CLK3, TMEM38A, SH3BP2, XPNPEP2, ABCA2, SMURF1, TRAPPC6A, HPCAL1,
CDKN1C, MID2, RRAS, BAZ2A, FOXN3, P2RY2, DSG2, IFNGR2, TPPP3, ANGPTL4, SLCO4A1, CLSTN1, INSIG1, SLC2A1, CSRNP2, SPINT1, CLK1, CDKN1A, DGKA, NBR1, ARID4A, HSPA12A, PFKFB4, RAB40C, PNCK,
ITGB4, BHLHE40, SLC40A1, DDIT3, PSAP, CLMN, PCK1, FRY, GSAP, FCGRT, PLIN1, GNA13, SPIN4, MTMR11, YPEL3, KIAA1191, PHLDA1, TOB1, GRB7, PTPRE, TINAGL1, GAA, ANKRD12, GPR146, PLXNA3,
ACSL5, RAP1GAP2, PTK6, BNIP3L, BRWD3, TMEM123, GLCE, AHDC1, TMC4, PDK3, FLNB, ANO9, ZHX1, WASF2, UBXN6, PIM3, PDK2, PAM, BBX, IGFBP4, TRIB3, ACSS2, MUC1, DNM2, CAST,
CDHR5, CA9, PFKP, ETS2, ZBTB7B, SLC39A4, ZMYND8, KLK1, KCMF1, ARHGAP32, ESPN, EGLN3, NDRG1, ALDH18A1, GUCD1, ZNF292, S100A4, PCED1B, CALCOCO1, FCGBP, PGPEP1, VEGFA, TMEM92, SLC38A2, HOXA5,
CCDC146, PELI2, WDR48, FXYD3, CXCR4, PALM3, GAL3ST1, TMEM176A, RERE, SMARCA1, FAM3B, ASAP1, COL6A1, AP3S1, SLC16A4, FXYD5, FAIM2, PRAP1, HLA-A, ARRDC3, UGCG, SERTAD2, OLFM2, TOX3, SST,
KDM7A, IRF2, PLIN2, YPEL2, PAQR5, ITGA6, CCDC186, QSOX1, RSBN1, TSC22D1, DDIT4, MAPK3, RBCK1, CYP2S1, CEACAM7, STK38, INSR, UNC93A, GSTM3, FAM114A1, DENND4C, EIF4B, LCN2, PRR36, SFRP5,
GBE1, INSIG2, ZNF395, GCC2, DGAT2, MUC17, ARHGAP5, PBXIP1, LETMD1, ELL2, BTG1, KLF11, SLC11A2, PTPRF, HLA-G, DIRAS2, FNBP1, ANKIB1, NAV1, NYNRIN, SPAG4, CHD2, SMPD3, PPARA, CCNI,
SREBF2, AOAH, MXI1, GPRC5C, MSLN, SACK1A, SENP7, POU2AF3, ERO1A, CEP72, DSP, MSL1, RNASE4, PPP2R2A, GPX4, LMTK1, ERICH2, SAT1, ALDOA, SORL1, MSMO1, PIM1, DNAH1, DBN1, MAPK8IP3,
MKNK2, ZKSCAN1, UBE2R2, SC5D, AK3, CLDN15, CAPN12, ZFHX2, FMO5, CRAT, CA11, ZC3H6, ANKRD37, PNISR, GABARAP, NARF, LGALS1, PRKAB2, SYNPR, CSDE1, MYH9, IL17RE, EEF2, SLC25A23, BLTP1,
PHKA2, MEX3A, PTPRR, PIGR, APP, LAMB3, SLC25A36, ALOX15B, CNNM2, BAZ2B, KDM5C, LDHA, RAB3B, TMEM94, ECM1, ADIPOR2, HERC3, SLC6A8, KDM4B, IL10RB, GDI1, SMOC2, CD68, ARHGEF2, CYP3A5,
DBP, CDA, TMEM256, HHLA2, AK4, SMIM24, MLXIPL, G0S2, PPARD, CHMP4B, PRSS8, TMEM176B, MACROD1, SLC5A3, ANKRD9, WBP2, COL5A3, IGFBP3, GSN, RASA4, NPEPPS, TFF3, RNF186, PPP1R3B, ITPKB,
C1QL1, GFPT1, TMEM141, LTBP4, TMEM255B, DEDD2, CAMTA2, GPA33, P4HA1, RETNLB, HK2, DUOX2, ACTN1, TXNIP, LIFR, IFITM10, CD164, MUC20, SH3PXD2A, NFIL3, EDN2, KDM5B, ZNF217, APOBEC1, ATP9A,
TMEM171, VAT1, PDZK1IP1, GPX3, MAP3K2, ASCL2, SHANK2, SLC27A1, ZNF608, PMM1, LEMD1, PTPN22, MRPS6, IGBP1, UCP2, IGF2BP2, DNHD1, ENO2, MPZL3, MYZAP, TMEM120A, ZNF609, SYT7, SMIM3, SCNN1A,
TFRC, RYBP, CD46, ADAM8, GSDMA, PNRC1, FHL2, TNFSF9, KHNYN, HSPB1, GTPBP1, TET2, TAPBP, KANSL1, PSCA, GRN, LPP, P4HA2, SBF2, ANKZF1, KRT12, PWWP2A, NDNF, PDE4C, REN,
TMEM59, ALDOC, RSF1, CEACAM1, AHNAK, RASSF7, VLDLR, SLC6A6, MKRN1, ADM, TFF1, BNIP3

Set: 500 genes down-regulated by SARS-CoV-2 in human intestinal organoids from GSE149312 expansion 60h
Study: GSE149312
